Organism: Homo sapiens
Source: Enrichr library COMPARTMENTS Curated 2025
Set type: proteins located in a subcellular compartment
Resource: https://compartments.jensenlab.org/Search

Genes (9):
- AP2A1 (adaptor related protein complex 2 subunit alpha 1)
- AP2A2 (adaptor related protein complex 2 subunit alpha 2)
- AP2B1 (adaptor related protein complex 2 subunit beta 1)
- AP2M1 (adaptor related protein complex 2 subunit mu 1)
- AP2S1 (adaptor related protein complex 2 subunit sigma 1)
- SGIP1 (SH3GL interacting endocytic adaptor 1)
- SLC18A3 (solute carrier family 18 member A3)
- STON1 (stonin 1)
- STON2 (stonin 2)

Set: AP-2 ADAPTOR COMPLEX
